Gene set: Dendritic Cell Liver Human
Species: Homo sapiens
Database: Enrichr library CellMarker 2024
Set type: marker genes of a cell type
Resource: http://bio-bigdata.hrbmu.edu.cn/CellMarker/

Genes (18):
HLA-DPA1 IL3RA CD83 CD1C CLEC7A CD68 CD80 XCR1 CLEC10A NELL1 CD1E CLEC9A ITGAX HLA-DRA THBD CD1A CLEC4C CLIC2
